Organism: Homo sapiens
Source: Enrichr library Orphanet Augmented 2021
Set type: genes associated with a disease
Resource: http://www.orphadata.org/

Genes (101):
AQR, ARID2, ARID4A, ARID4B, ARMC8, ASB3, ATAD2B, ATF7IP, BCLAF1, BRWD1, CCDC66, CCNT2, CDC40, CENPC, CEP350, CNOT2, CRBN, CTDSPL2, DMTF1, DNTTIP2, ELF2, EPC1, ESCO1, FAM133B, FAM204A,
GABPB1, GPBP1, HAUS3, HELZ, ICE2, INO80D, INTS6, KDM5A, KIN, KMT2E, KPNA5, KRABD5, KRR1, MCPH1, METTL14, MIER1, MTO1, MYNN, NAA16, NEMF, NIPBL, NPAT, ORC4, PAN3, PAPOLG,
PCF11, PDS5B, PGGT1B, PHC3, PHF3, PHIP, PPHLN1, PPIP5K2, PPP1R12A, PTPN2, PUS7L, RBM39, RC3H1, RO60, RPAP2, RSBN1, RSRC2, SBNO1, SCAF11, SENP6, SENP7, SHPRH, SMC5, SREK1, TBC1D32,
THOC2, THUMPD1, TPP2, TRPM7, TYW5, USP16, USP8, WAPL, XRN1, ZBTB35, ZCCHC8, ZMYM5, ZNF207, ZNF26, ZNF268, ZNF292, ZNF430, ZNF431, ZNF451, ZNF480, ZNF493, ZNF644, ZNF675, ZNF708, ZNF765,
ZNF766

Set: 12q15q21.1 microdeletion syndrome ORPHA:289513
